Organism: Homo sapiens
Source: ChEA3 tissue library, fibroblast
Content: genes co-expressed with the factor in samples of this tissue

Co-expressed genes (300):
IL1R1, C1RL, FKBP9, THBS2, VGLL3, C1S, ZCCHC24, DPYD, SERPING1, C1R, PDGFRA, ANTXR1, DAB2, LAMA4, GAS1, VDR, FBXL7, MXRA5, LRRK2, STAT2, SVEP1, EVC, CTDSP2, H6PD, CYBRD1,
LMCD1, SLIT3, FAM20A, FBLN2, TNS2, EHBP1, ANGPTL2, TBC1D2B, PDGFRB, WBP1L, PTGFR, ALDH1L2, ZNF395, SLC35E2B, DOCK1, CTSO, ECM2, DAAM2, RECK, FYCO1, STAT3, MASP1, VSTM4, BOC, SNX18,
RABGAP1, PXK, TCP11L2, PTPN13, FYN, TRANK1, ADGRD1, NATD1, ADAM33, SH3D19, JDP2, TMEM119, SLC27A1, CXCL12, OSR2, SNX9, PLSCR4, CD109, ANKRD29, CALCOCO1, KANK2, REV3L, PDZRN3, ADGRA2, PLXNC1,
PLA2R1, ABCA6, SMARCA2, GRIA3, CREG1, EFEMP1, LUM, BCL6, SNX29, PTPRM, NIPAL2, CEBPD, DNM1, LRP1, GPNMB, MARF1, MARCHF8, COL3A1, ACVRL1, TGFBR3, LRRN4CL, NFIX, ENPP2, ARHGAP21, PNRC1,
COLEC12, TBCEL, THNSL2, LAMB2, SHOX2, NFATC4, ADAMTS2, FOSL2, DSE, CNOT12, RUNX1T1, RAB5B, CCNG2, PARD3B, PAM, BNIP3L, PTGIS, CLIP3, RHOQ, CACNA1C, DCAF6, ADM, OSMR, ABL1, ACSS1,
AEBP1, ASAP3, PLPP3, STEAP2, SEC31A, RBL2, SLFN5, PLAGL1, NUMBL, WASHC2C, DENND2B, DPP4, MYO1D, MMP2, MAN1A1, FAP, PCDHGB7, CEMIP, COL16A1, MXI1, SNED1, RPS6KA2, PDE4DIP, ALPK2, SSPN,
ZHX2, GALNT15, AHR, CCDC80, RUNX1, CPQ, ADRA2A, ANO6, TNS3, TTLL3, MR1, ST6GALNAC6, SWAP70, ISLR, YPEL2, PEAK1, PBX1, AKR1C6P, AC138969.4, COL12A1, FAM8A1, JAK1, PRDM2, ZFP36L2, SASH1,
ACE, HSPG2, GABRE, ARHGAP26, LRRC32, CD302, CSF1, ZFP36L1, ZBTB47, ULK2, KIZ, MOXD1, KREMEN1, ESYT2, CDON, SYNPO2, LRIG3, SLC44A1, WIPF1, DDR2, ARHGEF6, TSHZ2, BICRAL, TPCN1, PRRX1,
FBN1, MEDAG, GLI3, DPYSL2, SOS1, ZC3H11A, IFI16, RCAN2, PODN, CRISPLD2, XPC, LAMA2, MAP3K8, PLBD2, TWIST2, CTSF, PNMA8B, YPEL3, CELF2, OLFML1, STAT5A, ATP8B2, SH3PXD2B, SNX33, TECPR2,
KIF26B, STON1, TNS1, GAS7, ZBTB4, MPDZ, MFAP4, SSC5D, DENND5A, PPL, CDC14B, MBP, MME, NBR1, CNTNAP1, CNTN3, MFAP2, WASHC2A, KLF9, CTIF, CRTC3, HHIPL1, IQSEC1, CDH11, ADAMTSL4,
HYDIN2, PTGFRN, FOXO3, PTK7, LPIN2, HBP1, CERCAM, KCNK2, RXRA, PARVA, ABCA2, BMP2K, APOL3, CBX7, PLXND1, CPD, GPR153, NFASC, ADAM12, ARHGEF25, NPR2, NCOA3, C1orf198, NFIL3, OPTN,
EVL, ZMYND11, IGF1R, DCN, SLC2A10, ARAP1, PTEN, MRC2, NDRG1, MZT1P2, TTC7A, C6orf89, CALCOCO2, EGR1, IRS2, CAT, CH17-472G23.4, TRPS1, CD99L2, XG, MLLT6, TMTC2, RPS3AP2, ARHGAP32, RAB3GAP1

Transcription factor: ARNT (aryl hydrocarbon receptor nuclear translocator)
